Gene list: hsa-miR-1305
Species: Homo sapiens
Database: Harmonizome dataset TargetScan Predicted Conserved microRNA Targets
Description: microRNA 1305. microRNAs (miRNAs) are short (20-24 nt) non-coding RNAs that are involved in post-transcriptional regulation of gene expression in multicellular organisms by affecting both the stability and translation of mRNAs. miRNAs are transcribed by RNA polymerase II as part of capped and polyadenylated primary transcripts (pri-miRNAs) that can be either protein-coding or non-coding. The primary transcript is cleaved by the Drosha ribonuclease III enzyme to produce an approximately 70-nt stem-loop precursor miRNA (pre-miRNA), which is further cleaved by the cytoplasmic Dicer ribonuclease to generate the mature miRNA and antisense miRNA star (miRNA*) products. The mature miRNA is incorporated into a RNA-induced silencing complex (RISC), which recognizes target mRNAs through imperfect base pairing with the miRNA and most commonly results in translational inhibition or destabilization of the target mRNA. The RefSeq represents the predicted microRNA stem-loop. [provided by RefSeq, Sep 2009] (NCBI Entrez Gene Database, 100302270)
Link: http://www.targetscan.org/cgi-bin/targetscan/vert_70/targetscan.cgi?mirg=hsa-miR-1305
Set type: microRNA
Association: target gene-microRNA associations predicted using conserved miRNA seed sequences
Measurement: association by computational motif search

Genes (715):
ESCO2, IGSF3, COL25A1, CXCL11, PAIP2, ARID4B, VPS50, ZSCAN18, XPO1, EXOC6, CCN2, STRN3, CSAD, MAK, SLC2A4RG, SLC33A1, RTKN2, ODF2L, TMOD1, ZNF329, SORCS3, SEPTIN9, NMU, MID1, FGD4,
USP51, PFN4, HEATR5A, PRM1, ITPR2, TRIM24, RGS20, FOXP1, SP8, SUB1, REST, ESCO1, BCLAF1, HNRNPUL2, CDIN1, PDE5A, DNAH5, AP1S2, AGTPBP1, HMGA2, P4HB, TMEM167B, BLOC1S6, THEMIS, HDGFL3,
SRSF5, CEP63, MAB21L2, SYCP2, SKIDA1, PHF14, CCDC169-SOHLH2, PPP4R3A, REPS2, NDFIP1, FAM241A, SRGAP2, NECTIN1, KCTD9, TCHH, SOHLH2, CPSF7, ACACA, CTDSPL2, HIF1AN, RALGPS1, NIPBL, SLC17A8, RRM2B, KRAS,
PDCD6IP, DHX15, MED4, TCP11L1, ARHGEF7, PPP1CB, SELE, DAZL, SSR3, SMAD4, CPNE4, JMJD1C, KANSL1, SLC25A5, SLK, CCDC141, MGME1, CACNA2D4, ZSWIM6, ANKRD13C, USF3, RPN2, DNAJC27, ZFHX4, SLC24A4,
TMPRSS11D, DENND6A, APPL1, INTS7, SPATA2, SLC18A2, POLQ, PPM1E, KIAA0408, TMEM65, KLF5, MFSD6, UBR3, OTX1, GRM8, ERGIC1, KATNBL1, CHFR, HYCC1, ILF3, SMG7, BCLAF3, SPRY1, ALX4, CYP2U1,
NXPH1, SSX2IP, SCGB2A2, ADNP, POMP, NPM3, C3orf80, TMEM41B, SLC12A5, ELOC, HOPX, AHCTF1, INSC, BLOC1S5, STX16, NIPA1, CDK6, CISD1, IYD, MRAP2, SOX11, ZZEF1, ALS2, ZBTB8B, CC2D2B,
C1orf185, TCEANC2, PIGK, MTCL2, SLC25A12, HYCC2, ARHGEF9, MIOS, CD109, HMGCR, ELAVL1, CENPBD1P, AFF3, FBXO30, DDA1, MINAR1, SCGB2A1, TAF4, ASH1L, ILF2, G2E3, INPPL1, AP1G1, LRRTM4, FBLN1,
CNTNAP2, MAFB, TMEM263, TRIM44, RIC3, UCK2, RTL3, CITED2, AHR, GID8, SLC2A2, TTBK2, UBE2J1, SLC60A1, PROM1, PFKFB3, TMEM220, MRO, ZMYM2, B3GNT5, TIMP2, TRIM45, THAP6, HP1BP3, TBC1D30,
EYA3, HMG20A, PROSER2, LITAF, LLGL1, CELF3, DOK6, MYSM1, PCDH10, PATJ, SOWAHC, PKIA, C1orf21, ANO6, LSM8, FRMD4A, FA2H, RUNX1T1, METTL16, CDCA7, NFIA, OAZ2, NFIB, GDI1, SALL1,
MAML1, TM7SF3, NUS1, SENP5, RNF149, N4BP2, ROBO2, GALK2, BDNF, GPR26, ZNF746, RASAL2, STARD7, DNAAF5, HTR7, BCL10, BCL11A, MTCP1, SFMBT2, RPGR, TRA2B, MSI1, MCMBP, TMEM135, PRR14L,
PUM1, GALNT1, ADCY5, ATP1A2, NSF, TLE4, TRPC3, ATRX, KIF5C, MIPOL1, MYO5A, ZFAND3, FUBP1, PALM3, TMEM123, AGK, SAP30L, POGLUT1, BMP2, SP3, MARCHF4, ZNF793, ANP32A, PHLDA1, COL11A1,
ZBTB7B, KIF3C, PRKACA, GCN1, STRADB, RND3, TMTC2, GAS7, TMEM184B, GALNT2, KHDRBS2, KIT, KIF3B, ACAN, PELI2, CMTM4, ZFP91, LHFPL6, PTPN21, F9, MTF1, KCNE3, CCNYL1, PLEKHA8, TENM3,
C2orf68, SLC10A2, CNTN3, FLVCR1, BICDL1, DLX3, C1orf56, MPRIP, TTC33, ATP11A, AP4E1, TMEM87B, RHOU, CREBRF, ZBTB11, SEPTIN2, MAP3K2, MSRB3, PHOX2A, PCBP1, PECR, NDUFS1, GPR65, EVA1A, KDM4A,
ATP1B1, JADE2, MAP7, TMEM68, ATP10A, TMX3, TMED5, CREBZF, SYTL5, ATP2A1, SELENOT, CRNKL1, CYP26B1, B3GNT9, FAM53C, IRAG1, ARL5A, ARL3, ISCA1, SCN7A, ARPP19, IQCK, PAPSS2, STAT1, EGLN1,
MEIS2, CCND2, AEBP2, LYRM7, GRAMD1C, TUBB, TBC1D4, CDC14B, KLHL42, EIF2S1, NPEPPS, FGF7, LBH, POLR3G, RBM43, PLXNC1, CCNL2, GTF2I, DARS2, MACF1, STUM, TMPO, SMIM7, HMGCL, UBP1,
RBMS1, STXBP4, DYNLT5, MAEA, SPX, SAR1B, KLHL27, JRKL, GRIA4, BPNT1, JADE1, PAX6, SURF4, SYT9, ERBB4, GPR62, MXI1, ERG, ARID3A, RANBP2, COL8A2, NADK, LRIG1, MEF2D, BAZ2B,
PPP2R3A, SLC35E2A, GABRA4, ID1, CRLS1, MAB21L1, PHKB, PSRC1, BBX, RALGAPB, SLC46A2, ICE2, RBM47, OSGIN2, NRIP3, OSTM1, KDM6A, IGF2BP3, WASF1, ZNRF3, STAMBP, MCFD2, PANK1, BIN1, PLCL1,
PARP8, SRGAP1, WDHD1, LRPPRC, MGAT4A, UNC5D, TLCD1, TMEM70, GPRIN3, CRBN, RIMS3, RCBTB1, FIGN, COL21A1, STK17B, PCGF3, UBTD2, SLC4A1, TIMM17A, GMCL1, PAPOLG, EPG5, HBP1, SZRD1, INHBB,
SPATA13, MEX3B, ACBD5, FBN1, PREX1, GOLM1, XRN1, SEMA6D, HAO1, GALNT7, CLASP2, ZEB2, PTPRB, TMPRSS11A, TENM1, SIRAL2, MDM4, FAT3, SEPTIN11, CLRN1, SPHK2, TBC1D15, EEPD1, SNTB2, COL6A6,
MATCAP2, FRAT2, TRERF1, NIPAL2, POLR1F, SOS1, CLTC, ELAVL3, TMEM97, ENKUR, ERCC6L2, SPHKAP, OSBPL11, MAP2, AMER1, TMEM245, HRH4, NDC1, LNX2, TMEM200B, POP1, ZNRF2, SYT14, CD28, YME1L1,
FAM135B, HNRNPA2B1, TJP1, ABCB10, MREG, MBTPS2, TMEM33, SESTD1, BMP3, RNF44, TMTC1, HMCN1, TENT5C, CACNA1A, REEP3, MYH10, PRTG, TLK2, NUBPL, ERMP1, CTNNBIP1, MLLT3, ARHGAP35, CCSAP, ASIC1,
GPX8, TPRG1, DZIP3, TEC, PEX13, EHF, CRCP, SLC10A7, MTCL3, TERF2IP, ADAMTS18, PTP4A1, THNSL1, RGS4, PLBD2, PAK2, MKLN1, GNS, MBLAC2, CEP350, CRKL, NXPE3, KY, BICD2, GNB1,
COA7, HTR1F, FRMPD4, CCNJL, EVI5, SENP1, SBSPON, PGR, MBD2, STRN, ACVR2B, DCLK1, PSMD5, TNKS, RFWD3, CELF4, FKBP14, ZBTB7A, TXNDC15, ZNF148, VAMP4, TENT4B, SDHC, MTDH, UQCRB,
RCHY1, C3orf70, XPR1, THRB, CCDC6, MICAL3, GPR180, CLOCK, ZKSCAN5, TFEC, TOR1AIP2, BRWD3, BICRAL, SCAI, ATP2C1, RAB6B, ZBTB18, TTC28, IGF1, HCAR1, ABL2, AKAP5, LBR, PHF21A, IPO5,
GNG2, GOLGA3, EXD2, NUAK2, SMIM12, KLHL18, KITLG, ENTPD7, RAB33B, MLLT1, CD36, COL4A4, KPNA6, NAPEPLD, ZIC4, LRRC10B, CLDN1, PALM2AKAP2, FBXO48, LIN7C, RIMS2, ARHGEF12, LARP4B, CREB5, GID4,
SYT6, PAPPA, CPSF6, CPEB2, UBE2K, CHIC1, ATXN1, FZD3, NPTX1, CELF2, GARRE1, PPP3CA, NAA15, DYRK1A, SNX30, UBE2G1, PPARGC1B, DICER1, RNF170, FAM8A1, SLC30A7, SUV39H1, NMT2, TULP4, SCN9A,
APOLD1, SSH1, FRS2, PLCXD3, FUT9, LYPD6, TET3, MAPK1, PCDH19, PAG1, PGAP1, MXD1, SEC62, RIC8B, NRP2, PRKAA2, MRPL35, UBE2H, RBM8A, SRSF1, FOXP2, SBNO1, KLF12, AFG2A, SKI,
ONECUT2, RHOQ, DCAF17, LNPK, LPP, MME, SPRED1, RIMKLA, SRCIN1, BTG1, ILDR2, RTF1, DLGAP2, CAMK2A, PURB, BCL11B, CUX1, PGM2L1, TMTC3, EEF2K, FAR1, BCL2, GFRA1, USP37, DPY19L4,
TSPYL5, ZCCHC14, PDK3, LIN28A, MYLK4, NAA50, SH3TC2, OPCML, MAF, CNOT6L, LARP4, AFF2, RNF41, TCF4, GTPBP10
